Organism: Homo sapiens
Source: Harmonizome dataset CCLE Cell Line Gene CNV Profiles
Set type: cell line
Association: gene-cell line associations by copy number variation of gene across cell lines
Measurement: copy number variation by microarray

High copy number (895):
MAGI1, PON2, PEG10, ASB4, PDK4, CASD1, GNGT1, PON1, TFPI2, COL1A2, PON3, SGCE, GNG11, BET1, MIR591, SEM1, LOC100506136, DYNC1I1, ZNF804B, MAGI1-AS1, SLC25A13, PPP1R9A, KBTBD8, LRIG1, MMAA,
C4orf51, POU4F2, LSM6, LINC01095, ZNF827, SLC10A7, ASNS, MIR5692A1, GTPBP10, DPY19L2P4, STEAP1, STEAP2, CLDN12, CFAP69, FZD1, VPS50, CALCR, HEPACAM2, MIR489, MIR653, MIR4652, PEX1, KRIT1, MGC16142, RBM48,
ANKIB1, GATAD1, MTERF1, CYP51A1, AKAP9, LRRD1, TSPAN12, ING3, CPED1, WNT16, RPL13AP17, FAM3C, GABRA3, GLB1L2, MIR548T, TTC29, SAMD9L, SAMD9, ANAPC10, OTUD4, ABCE1, SAMTOR, TES, PCDH10, BRI3,
BHLHA15, TECPR1, MGC72080, LMTK2, SYPL1, CDHR3, NAMPT, SLC25A26, DUX4L7, PABPC4L, RAB33B, SETD7, MGST2, CCDC71L, HHIP-AS1, HHIP, CLGN, SCOC-AS1, SCOC, CDK14, UPK3BL1, POLR2J2, ZNF277, LSMEM1, TMEM168,
IFRD1, DOCK4, CDK6, FAM133B, QTMAN, GNAT3, RNY4, PNPLA8, DLD, LAMB1, LAMB4, SEMA3C, LHFPL3-AS1, KMT2E-AS1, LHFPL3-AS2, SRPK2, MAGI2-AS3, TMEM184C, EDNRA, MIR4799, SMAD1, IL15, KMT2E, SMARCA5, GUSBP5,
FREM3, GYPB, PIK3CG, PRKAR2B, HBP1, SLC26A3, CBLL1, GYPE, BAIAP2L1, EFCAB10, RINT1, ATXN7L1, SLC26A4-AS1, DUS4L, BCAP29, MET, SLC26A4, HGF, RNU6-34P, RNU6-33P, NAA15, UCP1, ELMOD2, MGARP, NDUFC1,
TAC1, ELF2, MAML3, CTTNBP2, CAPZA2, EIF3IP1, ORC5, INPP4B, LINC02903, THAP5, DNAJB9, LINC01004, GNAI1, PRMT9, SH2B2, LOC100289561, MIR4285, SPDYE6, LOC100630923, ORAI2, PRKRIP1, MIR5090, POLR2J, LRWD1, ALKBH4,
MIR4467, CUX1, POLR2J3, TMED10P1, ZNF252P, ZNF252P-AS1, DLX5, DLX6, DLX6-AS1, USP38, ARMC10, NAPEPLD, RPL19P12, PSMC2, SLC26A5, PMPCB, LRRC17, DNAJC2, FBXL13, RELN, FAM185A, COG5, GPR22, DPY19L2P2, RASA4,
SPDYE2B, SPDYE2, KCND2, GYPA, ARHGAP10, CD36, MAGI2-AS2, PUS7, MYL10, MOGAT3, VGF, AP1S1, SERPINE1, MIR4653, NAT16, MUC17, MUC12, TRIM56, ZNHIT1, PLOD3, FIS1, CLDN15, SDHAF3, IFT22, SEMA3E,
CFTR, SEMA3D, PCLO, SEMA3A, CAV1, CAV2, GPC2, ZNF3, ZSCAN21, ZKSCAN1, GNB2, POP7, PVRIG, GIGYF1, PILRB, PILRA, AZGP1P1, GJC3, OR2AE1, COPS6, AZGP1, TRIM4, ZSCAN25, TMEM225B, NYAP1,
CYP3A7, TSC22D4, CYP3A5, MEPCE, STAG3, LAMTOR4, MBLAC1, GAL3ST4, ZCWPW1, TRAPPC14, PPP1R35, CNPY4, CASTOR3P, MIR4658, SPACDR, PMS2P1, TAF6, SPDYE3, TFR2, PCOLCE, ACTL6B, MOSPD3, CYP3A43, MIR5692C2, CYP3A4,
ATP5MF, AP4M1, ZNF655, CYP3A7-CYP3A51P, ATP5MF-PTCD1, CPSF4, EPHB4, SLC12A9, TRIP6, UFSP1, SRRT, ZNF394, ZKSCAN5, ZBED8L, MIR25, MIR93, MCM7, MIR106B, FBXO24, PCOLCE-AS1, SAP25, LRCH4, BUD31, PTCD1, ACHE,
ZNF789, AGFG2, CACNA2D1, ANKRD7, LSM8, KDM3B, SLC7A11, LINC00499, NOX5, NOCT, ASZ1, WNT2, ST7-AS2, ST7-OT3, PDAP1, ZAN, FAM47B, MYH16, ARPC1A, ARPC1B, EPO, KRTAP9-8, LINC00616, TFEC, LOC649330,
HNRNPCL1, SLC7A11-AS1, KRTAP9-3, NPTX2, MIR3609, TMEM130, MAGEB16, ST7, ST7-AS1, ST7-OT4, TEX47, SNX29, CFAP47, TMEM47, FAM47A, KPNA7, GRM3, ELAPOR2, GAB1, SLC25A40, RUNDC3B, TP53TG1, TMEM243, CROT, DMTF1,
ABCB4, DBF4, MIR4272, SMURF1, GPR85, SMIM30, SRI, STEAP4, FAM47C, DYNLT3, CYBB, XK, ABCB1, SUCLG2, COL26A1, DNM3, TRRAP, PPP1R2B, PRAMEF2, SGCD, LINC01281, OTC, DUSP21, FAM66A, TIMD4,
HAVCR1, HAVCR2, SRPX, LSM11, THG1L, SOX30, NIPAL4, MID1IP1, RPGR, DIPK2B, LRRN3, PPP1R2C, GARIN3, MED7, ITK, CYFIP2, FNDC9, H2AP, ADAM22, C5orf52, CLINT1, ADAM19, LHFPL3, NYX, GPR82,
GPR34, LANCL3, KRABD4, FUNDC1, MAOB, NDP, MAOA, GABRA6, GABRB2, NR0B1, NR3C2, CCNG1, NUDCD2, DDX3X, LOC100132831, USP9X, PRAF2, PRICKLE3, GPKOW, KCND1, NUDT11, TFE3, FTSJ1, GRIPAP1, CCDC120,
WDR45, OTUD5, SLC38A5, SYP, PLP2, PORCN, MAGED1, ADRA1B, CCNJL, XAGE5, FABP6, TTC1, LOC285629, PWWP2A, C1QTNF2, CASK, MAGEB3, MAGEB1, MAGEB4, MAGEB2, IMMP2L, CHST7, IL12B, UBLCP1, LOC285627,
MIR548F5, SLU7, PTTG1, ZBED8, MIR3142, MIR146A, GABRG2, HMMR, MAT2B, ATP6AP2, CXorf38, MPC1L, MED14, BCOR, PRRG1, PPP4R3C, ZNF674-AS1, BMP15, DGKK, RNF145, FOXP3, SUV39H1, ERAS, WAS, PIM2,
PQBP1, SLC35A2, PCSK1N, PAGE1, GAGE12C, GLOD5, GAGE2E, TIMM17B, GAGE2A, GAGE2B, PPP1R3F, GAGE2C, RBM3, GAGE7, EBP, GAGE12B, GAGE12F, GAGE12J, GAGE12I, NUDT10, GAGE12H, GAGE1, GAGE5, GAGE2D, GAGE4,
WDR13, MAGIX, GAGE12E, GAGE6, GAGE12D, GAGE13, GAGE12G, TBC1D25, GAGE8, GSPT2, UXT, UXT-AS1, CXXC1P1, SPANXN5, EFHC2, LOC285626, TASL, GK, SLC9A7, RP2, LINC01545, ATP10B, VENTXP1, GABRA1, ZNF674,
AKAP4, CCNB3, KDM6A, SSX5, HDAC6, GATA1, ZNF81, ZNF182, CCDC22, CFP, ELK1, XAGE3, EBF1, TAB3, MAGEB18, MAGEB6, MAGEB10, DCAF8L2, TMEM248, SBDS, ZNF41, MIR4769, ARAF, TIMP1, PAGE4,
SHROOM4, SSX3, CACNA1F, SSX1, PMS2P5, STAG3L2, GTF2IRD2, NCF1, JADE3, RGN, ASL, LOC493754, GUSB, VKORC1L1, GTF2IRD1P1, SPDYE7P, DCAF8L1, RABGEF1, LINC01005, LINC00174, MIR3912, LINC01366, MIR378E, SNORA22, C5orf58,
MIR585, CCT6A2P, FOXI1, YWHAEP1, ZNF680, NPM1, GABRP, ZNF107, LOC641746, LCP2, CRCP, HSD17B10, SMC1A, KDM5C, RIBC1, TSPYL2, GPR173, SYN1, SNORA11C, ZNF157, USP27X-DT, USP27X, MIR500B, MIR660, MIR362,
MIR188, MIR532, MIR501, MIR500A, MIR502, SLC6A10P, STAG3L4, ZNF630, PMS2P4, SSX7, SSX8P, NSUN5P2, INTS4P2, POM121, CASTOR2, KCTD7, NCF1C, GTF2IRD2B, RCC1L, METTL27, LIMK1, CLDN4, ABHD11, CLDN3, BICDL3P,
MIR4284, ELN, TMEM270, LOC441242, FTHL17, VPS37D, INE1, NDUFB11, CDK16, RBM10, USP11, UBA1, EIF4H, TBL2, BCL7B, MLXIPL, MIR590, FZD9, BAZ1B, LAT2, RFC2, ZNF727, EFCAB9, UBTD2, SH3PXD2B,
GTF2I, ZNF138, ZNF117, LOC100287704, KCNMB1, ZNF273, ERV3-1, SPDL1, ZNF679, TLX3, CCL26, MIR4651, RHBDD2, FGF18, SNORA14A, CCT6A3P, MIR222, MIR221, CCL24, MIR3914-1, MIR3914-2, POR, TMEM120A, IQSEC2, MDH2,
STYXL1, STAG3L3, NCF1B, SCARNA23, GALNT17, HCCS, CLCN5, PHYKPL, HNRNPAB, FDPSP2, GMCL2, FKBP6, STAG3L1, TRIM73, TRIM74, STX1A, DNAJC30, NSUN5P1, BUD23, DTX2, ZNF354A, SPDYE5, POM121C, CLIP2, ZNF735,
RPL26L1, LOC100268168, MIR218-2, ERGIC1, CLK4, SNORA74B, ZNF92, ATP6V0E1, CREBRF, BNIP1, ZNF736, NKX2-5, STC2, ZNF733P, LOC285593, AMELX, RANBP17, MIR98, MIRLET7F2, SRRM3, TSPAN7, ARX, POLA1, HSPB1, YWHAG,
SSC4D, AACSP1, ZFP2, ZP3, ZNF454, ZNF354C, GRM6, ZNF879, ESPNP, PMS2P3, TRIM50, GTF2IRD1, GTF2IRD2P1, NSUN5, RARS1, FBLL1, MIR103A1, PANK3, MIR103B1, WWC1, DUSP1, NEURL1B, BOD1, SBDSP1, PCYT1B,
SUPT20HL1, PDK3, RMND5B, NHP2, PROP1, KCNIP1, GEMIN8, EGFL6, POMZP3, MSL3, ZFX-AS1, EIF2S3, SUPT20HL2, PRDX4, CBLL2, YY2, LINC01203, TLR7, FLJ16171, FBXW11, N4BP3, ZNF354B, GLRA2, TCEANC, OCM2,
NSG2, C5orf47, CPEB4, PTCHD1, ZFX, CXorf58, KLHL15, PHEX, ACOT9, PHEX-AS1, CNKSR2, FAM9C, ATXN3L, RUFY1, HRH2, TENM2, DRD1, SFXN1, LOC728554, SSX6P, MIR4634, MSX2, NRCAM, RASGEF1C, TPST1,
MOSPD2, FANCB, OFD1, TRAPPC2, RAB9A, HNRNPH1, MAML1, TLR8-AS1, TLR8, MAPK9, COL23A1, HUWE1, FAM120C, CPLX2, DDX53, APOO, CALN1, MBTPS2, SMPX, KLHL34, TMSB4X, PRPS2, GS1-600G8.3, CANX, FAM153CP,
ASB11, VEGFD, PIGA, INSYN2B, GPM6B, ASB9, MIR1229, MGAT4B, LTC4S, SQSTM1, TBC1D9B, MRNIP, MIR340, RNF130, SCGB3A1, MIR4273, FGL2, LINC00960, FRG2C, SAT1, SMS, FLT4, SCARNA9L, EIF1AX, RPS6KA3,
BEND2, CA5B, INE2, ZRSR2, AP1S2, BMX, CLTRN, ARL10, KIAA1191, CLTB, NOP16, HIGD2A, CNOT6, GFPT2, HEIH, LINC00847, CCDC146, ZFP62, MAGI2, MIR1324, ADAMTS2, GSAP, MGAT1, MIR3654, OR2Y1,
LOC541473, MIR23C, MAP7D2, LOC729609, SCML1, RAI2, ACE2, FAF2, RNF44, DOCK2, LOC202181, MID1, ARHGAP6, SIMC1, WNK3, APTR, TYW1B, MIR548AJ2, PTPN12, RSBN1L

Low copy number (832):
ZDHHC18, PWWP3B, CENPI, XKRX, SRPX2, GLA, GPRASP1, ARMCX5-GPRASP2, GPRASP2, STXBP5, ZMAT1, HNRNPH2, VSIG1, TNMD, PCDH19, TCEAL3, TBC1D8B, TMEM35A, TIMM8A, RPL36A, RIPPLY1, PRPS1, TCEAL4, TCEAL6, TCEAL1,
TRPC5OS, RAB40AL, PSMD10, RTL4, CSTF2, ALG13, TAF7L, BEX5, ARMCX2, ARMCX3, ARMCX4, BTK, RAB40A, ARMCX5, SASH3, ARID1A, RPL36A-HNRNPH2, RBM41, LOC643486, TRMT2B, ARMCX1, KCNS3, NOX1, CAPN6, ARMCX6,
RADX, NXF4, NXF5, MIR4329, PIGV, DNAAF6, AMOT, MORF4L2, CRIPTO3, SERTM2, GPRASP3, KCNE5, CLDN2, TCEAL8, TCEAL2, POLR1E, TMSB15A, SYTL4, RNF128, SNORD96B, TCEAL9, TCEAL7, TCEAL5, TMEM31, AMMECR1,
COL4A5, COL4A6, BEX2, RTL9, TSC22D3, DCX, MID2, BEX4, NXT2, ESX1, TEX13B, MORF4L2-AS1, BEX3, LINC00630, ABCC6P1, TGFBR2, TSPAN6, H2BW2, SERPINA7, TMSB15B, TRPC5, BEX1, LOC286437, ZCCHC18, FAM199X,
IRS4, DRP2, RAB9B, MORC4, PLP1, SLC25A53, ANKRD12, GUCY2F, MIR3978, NUP62CL, GLRA4, NRK, CHRDL1, TEX13A, ACSL4, ATG4A, WDR70, CYP4F2, LHFPL1, TMEM164, NXF3, ARL13A, EVA1B, CSF3R, STK40,
MNMIP1, MRPS15, OSCP1, THRAP3, DLGAP3, GJA4, GJB3, GJB4, GJB5, SFPQ, ZMYM1, ZMYM6, C1orf216, AGO1, CLSPN, NCDN, ZMYM4, TRIM62, ZNF362, PHC2, MIR3605, ZSCAN20, MIR4255, AK2, AZIN2,
TMEM54, HPCA, HMGB4, NCAPG2, TFAP2E, PSMB2, S100PBP, PEF1, TINAGL1, LINC01226, DCC, NFX1, BAG1, SPINK4, CHMP5, AQP7, ADPRS, COL8A2, MAP7D1, TEKT2, SMU1, DNAJA1, VPS4A, TMED6, NIP7,
PDF, COG8, TERF2, FABP3, SERINC2, SMIM12, TMEM35B, LOC653160, KIAA0319L, RNF19B, FNDC5, CSMD2-AS1, ZBTB8B, TSLIG1, RBBP4, TSSK3, FAM229A, BSDC1, SUGT1P1, ANKRD18B, NPY2R, ZCCHC17, SNRNP40, NKAIN1, FAM167B,
MTMR9LP, IQCC, TMEM234, CCDC28B, EIF3I, DCDC2B, TMEM39B, NHSL3, YARS1, MIR4254, COL16A1, HCRTR1, AGO4, PAK3, SPOCD1, PTP4A2, KHDRBS1, AQP3, SLC8A1-AS1, TRAPPC3, LSM10, PLRG1, FGA, FGG, B4GALT1,
PRSS3, LOC400736, SDC3, SNORD103C, ANXA2P2, PTENP1, CREB3, CA9, TLN1, TPM2, GBA2, RGP1, NPR2, MSMP, HINT2, SPAG8, FAM221B, SIT1, ARHGEF39, CCDC107, RMRP, TMEM8B, OR13J1, HRCT1, SPAAR,
CD72, MIR4667, TESK1, OR2S2, CIMIP2B, AGO3, SYNC, HDAC1, MARCKSL1, ZBTB8A, DCAF12, LRAT, RBM46, MAP9, NOL6, CHTF8, HAS3, PRSS48, LCK, SNORD73A, TXLNA, KPNA6, ADGRB2, SFRP2, RNF175,
TLR2, XRCC6P5, ATP8B5P, KRT16P2, MECR, FGB, SNTB2, PUM1, SNORD103B, SNORD103A, TMEM200B, APTX, SPATA31F2P, UBAP1, DNAJB5, FANCG, ATOSB, VCP, PIGO, STOML2, PHF24, SPATA31G1, SPATA31F1, CCL21, CNTFR-AS1,
CCL27, CCL19, IL11RA, MAB21L2, TIGD4, SPMIP6, MYORG, NUDT2, UTP4, SNORD121A, RPS3A, SH3D19, ANXA2P1, RPA4, PRAMEF14, PRAMEF9, PRAMEF15, MATN1-AS1, RPP25L, SIGMAR1, MIR3140, SNORA44, SNHG12, SNORA16A, SNORD99,
SNORA61, RAB42, RNU11, TRNAU1AP, TAF12, OPRD1, SRSF4, MIR4453, MIR4453HG, UNC13B, GALT, KIF24, ENHO, DNAI1, FAM219A, ATP5IF1, DNAJC8, XKR8, PPP1R8, RPA2, SCARNA1, STX12, THEMIS2, TANGO6, MED18,
EYA3, SESN2, FHIP1A, MND1, TRIM2, YTHDF2, GMEB1, CCIN, GNE, RECK, GRIK3, PTPRU, MATN1, IFI6, FGR, EPB41, TMEM236, UBE2R2, SLF1, PHACTR4, MIR511, ALDH4A1, TAS1R2, MIR4695, RNF38,
CLTA, TMEM215, NBL1, EMC1, LOC100506730, MRTO4, MYOM3, FHDC1, MIR378F, PNRC2, DCTN3, ARID3C, FAM76A, IFNLR1, LYPLA2, GALE, HMGCL, CNR2, FUCA1, CD164L2, GPR3, SYTL1, LOC644961, TMEM222, RPL21P28,
NIPAL3, GRHL3, SRRM1, FAM43B, PLA2G2D, CAMK2N1, MUL1, RNF186, LINC01141, OTUD3, PLA2G2E, PLA2G2F, UBXN10, PLA2G2C, VWA5B1, PTAFR, SMPDL3B, KLHDC7A, TAF1L, MIR548AN, IFFO2, MELK, RUSC2, TMEM154, MICOS10,
MICOS10-NBL1, MIR4420, DCHS2, AKR7A2, SLC66A1, AKR7A3, IL22RA1, HNRNPR, SRSF10, ZNF436-AS1, ZNF436, RPL11, ELOA, ID3, ELOA-AS1, PITHD1, AHDC1, LOC284632, ASAP3, FCN3, MAP3K6, MRC1, WASF2, WDTC1, SLC9A1,
RCAN3AS, RCAN3, STPG1, TRDN, PLA2G2A, HP1BP3, CDA, SH2D5, KIF17, CNTFR, PINK1, ARFIP1, RCC1, SNHG3, UBAP2, UBR4, TMEM131L, MIR4475, MIR4540, HTR6, RUNX3, TEX46, AKR7L, HTR1D, E2F2,
CDH3, ACTL8, DDOST, C1QA, MIR4684, EPHA8, ZBTB40, LDLRAD2, TENT5B, TRNP1, WNT4, MTFR1L, LOC646471, SELENON, AUNIP, PAQR7, PRSS3P2, LDLRAP1, FBXW7, GLIPR2, CLIC4, MIR3917, STMN1, MIR3692, LINC00339,
MIR4465, CDC42, CDH1, MIR548D2, MIR548AA2, TCEA3, NMBR, SYF2, ARHGEF10L, RSRP1, LOC100506801, PLA2G5, PDIK1L, FAM110D, C1QC, ZNF593, TRIM63, SLC30A2, MIR4253, CNKSR1, CATSPER4, SH3BGRL3, CEP85, KDF1, ADAT2,
PEX3, EXTL1, MIR3668, FUCA2, HYMAI, SF3B5, RAP1GAP, MIR3115, KDM1A, EIF4G3, PAFAH2, MACO1, ALPL, MYCT1, MTRF1L, FBXO5, VIP, NHSL1-AS1, CCDC28A, CITED2, TZMP1, TOPORS, LOC100132735, NDUFB6, MIR4466,
LINGO2, TP63, NCMAP, VTA1, TMCO4, CD52, UBXN11, SFN, NUDC, LINC01277, PAX7, MAN1C1, SLC35D3, IL22RA2, OLIG3, LOC285740, LTV1, MIR1976, RPS6KA1, HMGN2, LAPTM5, DCPH1, RMND1, ZBTB2, LOC645434,
NOX3, RAB32, CLDN20, TFB1M, KATNBL1P6, CAPZB, MAS1, GRHPR, CELA3B, SERAC1, TMEM242, ABRACL, REPS1, LOC100507462, GTF2H5, LOC100130476, AKAP12, EBLN3P, ADGRG6, CRYBG2, MIR4476, PBOV1, NR0B2, GPATCH3, GPN2,
USP48, NHEG1, MDS2, LDC1P, DHDDS, ZC2HC1B, STX11, ULBP3, RAET1E, RAET1G, ULBP2, RAET1K, ULBP1, LRP11, TMEM50A, IYD, LOC729603, PNLDC1, SNORA29, MRPL18, TCP1, SNORA20, PERP, MIR3145, HEBP2,
AIRN, ACAT2, LOC100129518, RGS17, SYNJ2-IT1, ECT2L, RIGI, NBPF3, HECA, NUP43, TNFAIP3, LOC100128176, ZNF683, LIN28A, LOC153910, RUMY4, ANKRD20A12P, PPIAL4G, ACO1, SLC2A13, PPIL4, IL20RA, PLAGL1, RAET1L, RAET1E-AS1,
CNKSR3, ADGB, TIAM2, LPAL2, ZBTB5, WTAP, DYNLT1, SNX9, CSMD2, MIR3918, C1QB, EPHB2, ARFGEF3, KATNA1, ZC3H12D, SUMO4, GINM1, CERS6, NPAS3, PCMT1, SYTL3, EPM2A, PEX7, IGSF21, SLC22A3,
PHACTR2, LUZP1, MIR548AC, IGF2R, FBXO30, SLC22A1, OSTCP1, TOMM5, SYNJ2, TMEM181, TRMT10B, EXOSC3, CCDC170, TAB2, HIVEP2, EZR, SCAF8, NHSL1, DCLK2, SLC22A2, PSG9, TAGAP, FBXO10, SNTG2, OPRM1,
SOD2, PLG, LOC100507557, HLA-DQA1, IFNGR1, RSPH3, AGPAT4-IT1, FNDC1, UST, ESR1, MAP3K4, C3orf36, PLEKHG1, MAP3K5, AIG1, GRM1, SAMD5, SRPRB, MSL2, AGPAT4, IPCEF1, ACKR4, UBA5, NPHP3, RYK,
CDV3, BFSP2, ZCCHC7, TF, HSPG2, LINC02901, FRMPD1, AMOTL2, ANAPC13, MIR4788, KY, CEP63, PPP2R3A, SLC25A51, FAM95C, MIEF2, SMCR8, FLII, LLGL1, ALKBH5, RHCE, PPP1R14C, LRBA, SHPRH, LATS1,
IGFBPL1, ALDH1B1, ASTE1, DNAJC13, PLD6, GATB, DCAF10, COPS3, TULP4, FAM201A, ACP3, SLCO2A1, RUVBL1, H2BW1, CNTNAP2, SHMT1, TOP3A, TOPBP1, VMO1, PLD2, GLTPD2, C17orf107, CHRNE, MINK1, PSMB6,
TM4SF5, MIR5704, SPAG7, GP1BA, SLC25A11, INCA1, PFN1, ENO3, RNF167, CAMTA2, SLC52A1, PIK3R4, KIF1C, FLCN, PIMREG, AIPL1, COL6A4P2, C1orf94, NPHP3-AS1, LOC653712, RAB7A, ACAD9, APOBEC3A, PARD3, SEC61A1,
ZNF594, USP6, MGC12916, ZNF232, CDRT15, MED9, RASD1, LPA, TBP, PSMB1, CAHM, PDCD2, MTRNR2L1, LOC154449, MIR4644, DLL1, RPAIN, C1QBP, RPN1, FAM120B, MIS12, LOC728392, DERL2, LINC01565, MED11,
ZMYND15, CXCL16, ARRB2, SNORA58, RABEP1, COL6A6, MPRIP

Set: SNU5
